PGF
Homo sapiens, Harmonizome dataset Pathway Commons Protein-Protein Interactions

placental growth factor. This gene encodes a growth factor found in placenta which is homologous to vascular endothelial growth factor. Alternatively spliced transcripts encoding different isoforms have been found for this gene.[provided by RefSeq, Jun 2011] (NCBI Entrez Gene Database, 5228)

Link: http://www.ncbi.nlm.nih.gov/gene/5228
Set type: interacting protein
Association: protein-protein associations from low-throughput or high-throughput protein-protein interaction data
Measurement: association by data aggregation

Genes (7):
FLT1, NRP1, NRP2, PIK3CA, PIK3R1, PLCG1, VEGFA
